Organism: Homo sapiens
Source: Enrichr library Orphanet Augmented 2021
Set type: genes associated with a disease
Resource: http://www.orphadata.org/

Genes (101):
- ABCE1 (ATP binding cassette subfamily E member 1)
- AIMP1 (aminoacyl tRNA synthetase complex interacting multifunctional protein 1)
- API5 (apoptosis inhibitor 5)
- BRIX1 (biogenesis of ribosomes BRX1)
- BTF3 (basic transcription factor 3)
- CBX3 (chromobox 3)
- CCT6A (chaperonin containing TCP1 subunit 6A)
- CCT8 (chaperonin containing TCP1 subunit 8)
- CEBPZ (CCAAT enhancer binding protein zeta)
- CKAP2 (cytoskeleton associated protein 2)
- COPS2 (COP9 signalosome subunit 2)
- CPSF3 (cleavage and polyadenylation specific factor 3)
- CSE1L (chromosome segregation 1 like)
- DARS1 (aspartyl-tRNA synthetase 1)
- DBF4 (DBF4-CDC7 kinase regulatory subunit)
- DCAF13 (DDB1 and CUL4 associated factor 13)
- DDX1 (DEAD-box helicase 1)
- DDX18 (DEAD-box helicase 18)
- DDX21 (DExD-box helicase 21)
- DDX50 (DExD-box helicase 50)
- DENR (density regulated re-initiation and release factor)
- DHX15 (DEAH-box helicase 15)
- DHX9 (DExH-box helicase 9)
- EIF2A (eukaryotic translation initiation factor 2A)
- EIF2S1 (eukaryotic translation initiation factor 2 subunit alpha)
- EIF2S2 (eukaryotic translation initiation factor 2 subunit beta)
- EIF3A (eukaryotic translation initiation factor 3 subunit A)
- EIF3E (eukaryotic translation initiation factor 3 subunit E)
- EIF3H (eukaryotic translation initiation factor 3 subunit H)
- EIF3M (eukaryotic translation initiation factor 3 subunit M)
- EPRS1 (glutamyl-prolyl-tRNA synthetase 1)
- FARSB (phenylalanyl-tRNA synthetase subunit beta)
- GARS1 (glycyl-tRNA synthetase 1)
- GART (phosphoribosylglycinamide formyltransferase, phosphoribosylglycinamide synthetase, phosphoribosylaminoimidazole synthetase)
- GNL2 (G protein nucleolar 2)
- GTPBP4 (GTP binding protein 4)
- HNRNPC (heterogeneous nuclear ribonucleoprotein C)
- HNRNPK (heterogeneous nuclear ribonucleoprotein K)
- HNRNPR (heterogeneous nuclear ribonucleoprotein R)
- IARS1 (isoleucyl-tRNA synthetase 1)
- ILF2 (interleukin enhancer binding factor 2)
- INTS13 (integrator complex subunit 13)
- LTV1 (LTV1 ribosome biogenesis factor)
- MAK16 (MAK16 homolog)
- METAP1 (methionyl aminopeptidase 1)
- METAP2 (methionyl aminopeptidase 2)
- MRPL3 (mitochondrial ribosomal protein L3)
- MTREX (Mtr4 exosome RNA helicase)
- NAA15 (N-alpha-acetyltransferase 15, NatA auxiliary subunit)
- NDC1 (NDC1 transmembrane nucleoporin)
- NIFK (nucleolar protein interacting with the FHA domain of MKI67)
- NOC3L (NOC3 like DNA replication regulator)
- NOL11 (nucleolar protein 11)
- NOP58 (NOP58 ribonucleoprotein)
- NPM1 (nucleophosmin 1)
- NSA2 (NSA2 ribosome biogenesis factor)
- NUDCD1 (NudC domain containing 1)
- NUFIP1 (nuclear FMR1 interacting protein 1)
- NUP54 (nucleoporin 54)
- OLA1 (Obg like ATPase 1)
- PA2G4 (proliferation-associated 2G4)
- POLR1F (RNA polymerase I subunit F)
- POLR2B (RNA polymerase II subunit B)
- PRPF40A (pre-mRNA processing factor 40A)
- PSMA4 (proteasome 20S subunit alpha 4)
- PSMD14 (proteasome 26S subunit, non-ATPase 14)
- PUM3 (pumilio RNA binding family member 3)
- PWP1 (PWP1 homolog, endonuclein)
- RAN (RAN, member RAS oncogene family)
- RARS1 (arginyl-tRNA synthetase 1)
- RBMX (RNA binding motif protein X-linked)
- RIOK1 (RIO kinase 1)
- RPF2 (ribosome production factor 2 homolog)
- RPL6 (ribosomal protein L6)
- RPL7 (ribosomal protein L7)
- RSL1D1 (ribosomal L1 domain containing 1)
- RSL24D1 (ribosomal L24 domain containing 1)
- SDAD1 (SDA1 domain containing 1)
- SERBP1 (SERPINE1 mRNA binding protein 1)
- SET (SET nuclear proto-oncogene)
- SF3A3 (splicing factor 3a subunit 3)
- SMC2 (structural maintenance of chromosomes 2)
- SNRPE (small nuclear ribonucleoprotein polypeptide E)
- SRP72 (signal recognition particle 72)
- SSB (small RNA binding exonuclease protection factor La)
- SUPT16H (SPT16 homolog, facilitates chromatin remodeling subunit)
- SYNCRIP (synaptotagmin binding cytoplasmic RNA interacting protein)
- TARS1 (threonyl-tRNA synthetase 1)
- TCEA1 (transcription elongation factor A1)
- TFAM (transcription factor A, mitochondrial)
- TMA16 (translation machinery associated 16 homolog)
- TRMT10C (tRNA methyltransferase 10C, mitochondrial RNase P subunit)
- TSN (translin)
- UBA2 (ubiquitin like modifier activating enzyme 2)
- WDR36 (WD repeat domain 36)
- WDR43 (WD repeat domain 43)
- WDR75 (WD repeat domain 75)
- XPOT (exportin for tRNA)
- YME1L1 (YME1 like 1 ATPase)
- ZC3H15 (zinc finger CCCH-type containing 15)
- ZWILCH (zwilch kinetochore protein)

Gene list: Autosomal dominant aplasia and myelodysplasia ORPHA:314399
